Organism: Rattus norvegicus
Source: Gene Ontology annotations
Aspect: molecular function
Evidence codes: IBA biological aspect of ancestor; IDA direct assay; ISO sequence orthology

Genes annotated directly (4):
- Doxl2: enables, IBA
- Aoc1: enables, IDA PMID:9399025; IBA; ISO
- Doxl1: enables, IBA
- Svs1 (seminal vesicle secretory protein 1): enables, IBA

GO term: diamine oxidase activity
Catalysis of the reaction: a diamine + H2O + O2 = a monoamine + NH4+ + H2O2.
Identifier: GO:0052597
Synonyms: diamine:oxygen oxidoreductase (deaminating) activity
Parent terms: is a oxidoreductase activity, acting on the CH-NH2 group of donors, oxygen as acceptor
Child terms with annotated genes: putrescine oxidase activity (4); histamine oxidase activity (1)
